Gene set: Tooth absent
Species: Homo sapiens
Database: Enrichr library DisGeNET
Set type: genes associated with a disease
Resource: https://www.disgenet.org

Genes (10):
C1R, C1S, KCTD1, LRP6, MSX1, OFD1, RAB23, RECQL4, SBDS, UBR1
